Organism: Xenopus laevis
Source: Alliance of Genome Resources disease annotations
Evidence codes: IEA electronic annotation

Associated genes (92):
- adam9.L (ADAM metallopeptidase domain 9 L homeolog): marker via orthology, IEA based on ADAM9 (Hsa)
- adam9.S (ADAM metallopeptidase domain 9 S homeolog): marker via orthology, IEA based on ADAM9 (Hsa)
- birc5.L (baculoviral IAP repeat containing 5 L homeolog): implicated via orthology, IEA based on BIRC5 (Hsa) | marker via orthology, IEA based on BIRC5 (Hsa)
- birc5.S (baculoviral IAP repeat containing 5 S homeolog): implicated via orthology, IEA based on BIRC5 (Hsa) | marker via orthology, IEA based on BIRC5 (Hsa)
- birc5l.L (baculoviral IAP repeat-containing 5 like L homeolog): marker via orthology, IEA based on BIRC5 (Hsa) | implicated via orthology, IEA based on BIRC5 (Hsa)
- birc5l.S (baculoviral IAP repeat-containing 5 like S homeolog): implicated via orthology, IEA based on BIRC5 (Hsa) | marker via orthology, IEA based on BIRC5 (Hsa)
- cadm1.L (cell adhesion molecule 1 L homeolog): marker via orthology, IEA based on CADM1 (Hsa)
- cadm1.S (cell adhesion molecule 1 S homeolog): marker via orthology, IEA based on CADM1 (Hsa)
- ccnd1.L (cyclin D1 L homeolog): implicated via orthology, IEA based on CCND1 (Hsa)
- ccnd1.S (cyclin D1 S homeolog): implicated via orthology, IEA based on CCND1 (Hsa)
- ccne1.L (cyclin E1 L homeolog): marker via orthology, IEA based on CCNE1 (Hsa)
- ccne1.S (cyclin E1 S homeolog): marker via orthology, IEA based on CCNE1 (Hsa)
- ccng1.L (cyclin G1 L homeolog): marker via orthology, IEA based on CCNG1 (Hsa)
- ccng1.S (cyclin G1 S homeolog): marker via orthology, IEA based on CCNG1 (Hsa)
- cd44.L (CD44 molecule (IN blood group) L homeolog): marker via orthology, IEA based on CD44 (Hsa)
- cd44.S (CD44 molecule (IN blood group) S homeolog): marker via orthology, IEA based on CD44 (Hsa)
- cdh1.L (cadherin 1, type 1 L homeolog): implicated via orthology, IEA based on CDH1 (Hsa)
- cdh1.S (cadherin 1, type 1 S homeolog): implicated via orthology, IEA based on CDH1 (Hsa)
- cdk2.L (cyclin-dependent kinase 2 L homeolog): marker via orthology, IEA based on CDK2 (Hsa)
- cdk2.S (cyclin-dependent kinase 2 S homeolog): marker via orthology, IEA based on CDK2 (Hsa)
- cdk4.S (cyclin-dependent kinase 4 S homeolog): implicated via orthology, IEA based on CDK4 (Hsa) | marker via orthology, IEA based on CDK4 (Hsa)
- cdkn1a.L (cyclin-dependent kinase inhibitor 1A L homeolog): marker via orthology, IEA based on CDKN1A (Hsa)
- cdkn1a.S (cyclin-dependent kinase inhibitor 1A S homeolog): marker via orthology, IEA based on CDKN1A (Hsa)
- cdkn2b.L (cyclin-dependent kinase inhibitor 2B L homeolog): marker via orthology, IEA based on CDKN2B (Hsa)
- cdkn2b.S (cyclin-dependent kinase inhibitor 2B S homeolog): marker via orthology, IEA based on CDKN2B (Hsa)
- chek2.L (checkpoint kinase 2 L homeolog): marker via orthology, IEA based on CHEK2 (Hsa)
- ctnna1.L (catenin alpha 1 L homeolog): marker via orthology, IEA based on CTNNA1 (Hsa)
- ctnna1.S (catenin alpha 1 S homeolog): marker via orthology, IEA based on CTNNA1 (Hsa)
- ctnnb1.L (catenin beta 1 L homeolog): marker via orthology, IEA based on CTNNB1 (Hsa)
- ctnnb1.S (catenin beta 1 S homeolog): marker via orthology, IEA based on CTNNB1 (Hsa)
- dnmt1.L (DNA methyltransferase 1 L homeolog): marker via orthology, IEA based on DNMT1 (Hsa)
- dnmt1.S (DNA methyltransferase 1 S homeolog): marker via orthology, IEA based on DNMT1 (Hsa)
- egfr.L (epidermal growth factor receptor L homeolog): marker via orthology, IEA based on EGFR (Hsa)
- egfr.S (epidermal growth factor receptor S homeolog): marker via orthology, IEA based on EGFR (Hsa)
- erbb2.L (erb-b2 receptor tyrosine kinase 2 L homeolog): marker via orthology, IEA based on ERBB2 (Hsa)
- erbb2.S (erb-b2 receptor tyrosine kinase 2 S homeolog): marker via orthology, IEA based on ERBB2 (Hsa)
- erbb3.L (erb-b2 receptor tyrosine kinase 3 L homeolog): marker via orthology, IEA based on ERBB3 (Hsa)
- erbb3.S (erb-b2 receptor tyrosine kinase 3 S homeolog): marker via orthology, IEA based on ERBB3 (Hsa)
- erbb4.L (erb-b2 receptor tyrosine kinase 4 L homeolog): marker via orthology, IEA based on ERBB4 (Hsa)
- erbb4.S (erb-b2 receptor tyrosine kinase 4 S homeolog): marker via orthology, IEA based on ERBB4 (Hsa)
- fancf.L (FA complementation group F L homeolog): implicated via orthology, IEA based on FANCF (Hsa)
- faslg.L (Fas ligand L homeolog): marker via orthology, IEA based on FASLG (Hsa)
- faslg.S (Fas ligand S homeolog): marker via orthology, IEA based on FASLG (Hsa)
- fgfr2.L (fibroblast growth factor receptor 2 L homeolog): marker via orthology, IEA based on FGFR2 (Hsa)
- fgfr2.S (fibroblast growth factor receptor 2 S homeolog): marker via orthology, IEA based on FGFR2 (Hsa)
- fgfr3.L (fibroblast growth factor receptor 3 (achondroplasia, thanatophoric dwarfism) L homeolog): implicated via orthology, IEA based on FGFR3 (Hsa)
- fgfr3.S (fibroblast growth factor receptor 3 (achondroplasia, thanatophoric dwarfism) S homeolog): implicated via orthology, IEA based on FGFR3 (Hsa)
- fhit.L (fragile histidine triad L homeolog): implicated via orthology, IEA based on FHIT (Hsa)
- fhit.S (fragile histidine triad S homeolog): implicated via orthology, IEA based on FHIT (Hsa)
- flt1.L (fms-related tyrosine kinase 1 L homeolog): marker via orthology, IEA based on FLT1 (Hsa)
- flt1.S (fms-related tyrosine kinase 1 S homeolog): marker via orthology, IEA based on FLT1 (Hsa)
- hdac1.L (histone deacetylase 1 L homeolog): marker via orthology, IEA based on HDAC1 (Hsa)
- hdac1.S (histone deacetylase 1 S homeolog): marker via orthology, IEA based on HDAC1 (Hsa)
- hdac2.L (histone deacetylase 2 L homeolog): marker via orthology, IEA based on HDAC2 (Hsa)
- hdac2.S (histone deacetylase 2 S homeolog): marker via orthology, IEA based on HDAC2 (Hsa)
- hdac6.L (histone deacetylase 6 L homeolog): marker via orthology, IEA based on HDAC6 (Hsa)
- hras.L (HRas proto-oncogene, GTPase L homeolog): marker via orthology, IEA based on HRAS (Hsa)
- kdr.L (kinase insert domain receptor L homeolog): marker via orthology, IEA based on KDR (Hsa)
- kdr.S (kinase insert domain receptor S homeolog): marker via orthology, IEA based on KDR (Hsa)
- krasl.L (KRAS proto-oncogene, GTPase like L homeolog): implicated via orthology, IEA based on KRAS (Hsa)
- krasl.S (KRAS proto-oncogene, GTPase like S homeolog): implicated via orthology, IEA based on KRAS (Hsa)
- mgp.L (matrix Gla protein L homeolog): marker via orthology, IEA based on MGP (Hsa)
- mgp.S (matrix Gla protein S homeolog): marker via orthology, IEA based on MGP (Hsa)
- mlh1.S (mutL homolog 1 S homeolog): marker via orthology, IEA based on MLH1 (Hsa)
- mmp2.S (matrix metallopeptidase 2 S homeolog): marker via orthology, IEA based on MMP2 (Hsa)
- msh2.L (mutS homolog 2 L homeolog): marker via orthology, IEA based on MSH2 (Hsa)
- phb1.L (prohibitin 1 L homeolog): marker via orthology, IEA based on PHB1 (Hsa)
- phb1.S (prohibitin 1 S homeolog): marker via orthology, IEA based on PHB1 (Hsa)
- pten.L (phosphatase and tensin homolog L homeolog): marker via orthology, IEA based on PTEN (Hsa)
- pten.S (phosphatase and tensin homolog S homeolog): marker via orthology, IEA based on PTEN (Hsa)
- ptgs2.L (prostaglandin-endoperoxide synthase 2 L homeolog): marker via orthology, IEA based on PTGS2 (Hsa)
- ptgs2.S (prostaglandin-endoperoxide synthase 2S homeolog): marker via orthology, IEA based on PTGS2 (Hsa)
- rela.L (RELA proto-oncogene, NF-kB subunit L homeolog): marker via orthology, IEA based on RELA (Hsa)
- rela.S (RELA proto-oncogene, NF-kB subunit S homeolog): marker via orthology, IEA based on RELA (Hsa)
- skp2.L (S-phase kinase-associated protein 2, E3 ubiquitin protein ligase L homeolog): marker via orthology, IEA based on SKP2 (Hsa) | implicated via orthology, IEA based on SKP2 (Hsa)
- st14.L (suppression of tumorigenicity 14 L homeolog): marker via orthology, IEA based on ST14 (Hsa)
- st14.S (suppression of tumorigenicity 14 S homeolog): marker via orthology, IEA based on ST14 (Hsa)
- stat3.L (signal transducer and activator of transcription 3 gene 1 L homeolog): marker via orthology, IEA based on STAT3 (Hsa)
- tert.L (telomerase reverse transcriptase L homeolog): marker via orthology, IEA based on TERT (Hsa)
- thrb.L (thyroid hormone receptor, beta L homeolog): implicated via orthology, IEA based on THRB (Hsa)
- thrb.S (thyroid hormone receptor, beta S homeolog): implicated via orthology, IEA based on THRB (Hsa)
- timp3.L (TIMP metallopeptidase inhibitor 3 L homeolog): implicated via orthology, IEA based on TIMP3 (Hsa)
- timp3.S (TIMP metallopeptidase inhibitor 3 S homeolog): implicated via orthology, IEA based on TIMP3 (Hsa)
- top2a.L (DNA topoisomerase II alpha L homeolog): marker via orthology, IEA based on TOP2A (Hsa)
- tp73.L (tumor protein p73 L homeolog): marker via orthology, IEA based on TP73 (Hsa)
- tp73.S (tumor protein p73 S homeolog): marker via orthology, IEA based on TP73 (Hsa)
- tspan1.L (tetraspanin 1 L homeolog): marker via orthology, IEA based on TSPAN1 (Hsa)
- tspan1.S (tetraspanin 1 S homeolog): marker via orthology, IEA based on TSPAN1 (Hsa)
- vegfa.L (vascular endothelial growth factor A L homeolog): marker via orthology, IEA based on VEGFA (Hsa)
- vegfa.S (vascular endothelial growth factor A S homeolog): marker via orthology, IEA based on VEGFA (Hsa)
- xiap.L (X-linked inhibitor of apoptosis L homeolog): marker via orthology, IEA based on XIAP (Hsa)
- xiap.S (X-linked inhibitor of apoptosis S homeolog): marker via orthology, IEA based on XIAP (Hsa)

Further genes annotated to more specific terms (153):
ctla4.S, mx1.L, il6.S, mmp1.L, ebag9.S, ptpn6.L, kdm3a.S, ebag9.L, tnf.S, gstm1.S, il10.L, gstt1.L, smad2.L, tap2.L, tp63.S, tlr9.L, ccnb1.2.L, zfhx3.S, cdk1.S, rhoh.S, stk11.L, ube3a.L, tlr3.L, foxp3.S, srsf1.L,
cxcr4.L, efemp2.L, erap1.S, map2k6.L, rassf1.L, apex1.S, cdh13.L, cd82.L, tlr2.S, ptpn6.S, adar.S, ube3a.S, tlr8.L, pgm3.L, apex1.L, ndufs6.L, pdcd1.L, kmt2e.S, birc2.S, bsg.S, brca1.L, tlr7.L, pdcd1.S, nras.L, tp63.L,
med4.S, sparc.S, bcl2.S, ptk2.S, birc2.L, smad4.L, dlg1.L, bag1.L, fanca.L, ctla4.L, smad3.S, ptk2.L, tgfb1.L, mgmt.L, ccnb1.2.S, sf3b4.L, cd9.S, kmt2a.S, cdk1.L, il1b.S, smad10.L, med4.L, il6.L, tmbim6.L, tsg101.S,
smad4.S, rhoh.L, mthfr.L, tsg101.L, ccnb1.L, mmp1.S, cdc25c.L, spag5.L, rb1.S, rassf1.S, bsg.L, sos1.S, smad2.S, tmc6.L, casp3.2.L, hnrnpc.S, zfhx3.L, erap1.L, cib1.S, srsf1.S, timp2.S, il1b.L, fos.S, bcl2.L, stk11.S,
xrcc1.S, tymp.L, il10.S, xrcc1.L, kdm3a.L, mdc1.L, serpinf1.L, bax.S, fgf7.S, foxp3.L, tgfb1.S, mmp13.S, kmt2a.L, bax.L, casp3.2.S, sparc.L, brip1.L, fgf7.L, cib1.L, mgmt.S, fos.L, dlg1.S, cxcr4.S, cdh13.S, cdc25c.S,
casp3.L, cdc25a.S, sos1.L, ccl20.L, timp2.L, tp53.L, ccl20.S, mthfr.S, myd88.S, smad10.S, ndufs6.S, ptgs1.S, ccnb1.S, hnrnpc.L, smad3.L, cd82.S, cdc25a.L, hspa8.L, tmbim6.S, fosl1.L, fosl1.S, tnf.L, kmt2e.L, tlr2.L, tk1.L,
myd88.L, sf3b4.S, tp53.S

Disease: cervix disease
An uterine disease that is located in the cervix.
Identifier: DOID:2253
Synonyms: cervix diseases; uterine cervical disease; uterine cervical diseases
Parent terms: is a uterine disease
Child terms with annotated genes: Uterine Cervical Neoplasms (210)
